Organism: Pseudomonas aeruginosa PAO1
Source: Gene Ontology annotations
Aspect: molecular function
Evidence codes: IEA electronic annotation

Genes annotated directly (1):
- PA0503 (biotin synthesis protein BioC): enables, IEA

Further genes annotated to more specific terms (4):
- pilK (methyltransferase PilK)
- PA3348 (chemotaxis protein methyltransferase)
- PA0175 (chemotaxis protein methyltransferase)
- pcm (protein-L-isoaspartate O-methyltransferase)

GO term: carboxyl-O-methyltransferase activity
Catalysis of the transfer of a methyl group to the carboxyl group of an acceptor molecule to form a methyl ester.
Identifier: GO:0010340
Parent terms: is a O-methyltransferase activity
Child terms with annotated genes: protein carboxyl O-methyltransferase activity (4)
